TADA2A
Homo sapiens, Harmonizome dataset Pathway Commons Protein-Protein Interactions

transcriptional adaptor 2A. Many DNA-binding transcriptional activator proteins enhance the initiation rate of RNA polymerase II-mediated gene transcription by interacting functionally with the general transcription machinery bound at the basal promoter. Adaptor proteins are usually required for this activation, possibly to acetylate and destabilize nucleosomes, thereby relieving chromatin constraints at the promoter. The protein encoded by this gene is a transcriptional activator adaptor and has been found to be part of the PCAF histone acetylase complex. Several alternatively spliced transcript variants encoding different isoforms of this gene have been described, but the full-length nature of some of these variants has not been determined. [provided by RefSeq, Oct 2009] (NCBI Entrez Gene Database, 6871)

Link: http://www.ncbi.nlm.nih.gov/gene/6871
Set type: interacting protein
Association: protein-protein associations from low-throughput or high-throughput protein-protein interaction data
Measurement: association by data aggregation

Genes (128):
- TAF6L (TATA-box binding protein associated factor 6 like)
- TADA3 (transcriptional adaptor 3)
- TRIM28 (tripartite motif containing 28)
- DOCK6 (dedicator of cytokinesis 6)
- TAF5L (TATA-box binding protein associated factor 5 like)
- DDX5 (DEAD-box helicase 5)
- MYEF2 (myelin expression factor 2)
- MED27 (mediator complex subunit 27)
- MED13 (mediator complex subunit 13)
- RBM14 (RNA binding motif protein 14)
- CTNNB1 (catenin beta 1)
- EMSY (EMSY transcriptional repressor, BRCA2 interacting)
- LRCH4 (leucine rich repeats and calponin homology domain containing 4)
- HGS (hepatocyte growth factor-regulated tyrosine kinase substrate)
- HELT (helt bHLH transcription factor)
- MED25 (mediator complex subunit 25)
- TCF3 (transcription factor 3)
- RBM39 (RNA binding motif protein 39)
- CDC5L (cell division cycle 5 like)
- MARK3 (microtubule affinity regulating kinase 3)
- POLR2C (RNA polymerase II subunit C)
- POLR2A (RNA polymerase II subunit A)
- LYN (LYN proto-oncogene, Src family tyrosine kinase)
- HNRNPC (heterogeneous nuclear ribonucleoprotein C)
- KAT2A (lysine acetyltransferase 2A)
- TAF5 (TATA-box binding protein associated factor 5)
- MED1 (mediator complex subunit 1)
- TAF12 (TATA-box binding protein associated factor 12)
- DHX15 (DEAH-box helicase 15)
- NCBP1 (nuclear cap binding protein subunit 1)
- MBIP (MAP3K12 binding inhibitory protein 1)
- PRKAB2 (protein kinase AMP-activated non-catalytic subunit beta 2)
- DDX17 (DEAD-box helicase 17)
- NR3C1 (nuclear receptor subfamily 3 group C member 1)
- MED14 (mediator complex subunit 14)
- MED15 (mediator complex subunit 15)
- SRSF4 (serine and arginine rich splicing factor 4)
- DR1 (down-regulator of transcription 1)
- TRA2A (transformer 2 alpha homolog)
- ACTC1 (actin alpha cardiac muscle 1)
- HNF4A (hepatocyte nuclear factor 4 alpha)
- ILF2 (interleukin enhancer binding factor 2)
- MED12 (mediator complex subunit 12)
- POLR2B (RNA polymerase II subunit B)
- EIF3L (eukaryotic translation initiation factor 3 subunit L)
- SNW1 (SNW domain containing 1)
- PRPF6 (pre-mRNA processing factor 6)
- EIF3M (eukaryotic translation initiation factor 3 subunit M)
- EIF3I (eukaryotic translation initiation factor 3 subunit I)
- MCPH1 (microcephalin 1)
- TRRAP (transformation/transcription domain associated protein)
- H3C2 (H3 clustered histone 2)
- ZZZ3 (zinc finger ZZ-type containing 3)
- LUZP1 (leucine zipper protein 1)
- LUC7L3 (LUC7 like 3 pre-mRNA splicing factor)
- TP53 (tumor protein p53)
- EIF3C (eukaryotic translation initiation factor 3 subunit C)
- MED23 (mediator complex subunit 23)
- MED20 (mediator complex subunit 20)
- EIF3H (eukaryotic translation initiation factor 3 subunit H)
- MED28 (mediator complex subunit 28)
- HNRNPM (heterogeneous nuclear ribonucleoprotein M)
- DHX16 (DEAH-box helicase 16)
- ARNT2 (aryl hydrocarbon receptor nuclear translocator 2)
- MED6 (mediator complex subunit 6)
- ATXN7 (ataxin 7)
- SRSF3 (serine and arginine rich splicing factor 3)
- SRSF1 (serine and arginine rich splicing factor 1)
- SGF29 (SAGA complex associated factor 29)
- SFPQ (splicing factor proline and glutamine rich)
- SUPT3H (SPT3 homolog, SAGA and STAGA complex component)
- WDR5 (WD repeat domain 5)
- MARK2 (microtubule affinity regulating kinase 2)
- SSB (small RNA binding exonuclease protection factor La)
- HNRNPF (heterogeneous nuclear ribonucleoprotein F)
- MED4 (mediator complex subunit 4)
- PUF60 (poly(U) binding splicing factor 60)
- H3C15 (H3 clustered histone 15)
- DDB1 (damage specific DNA binding protein 1)
- RNPS1 (RNA binding protein with serine rich domain 1)
- PSPC1 (paraspeckle component 1)
- KRT8 (keratin 8)
- RNF41 (ring finger protein 41)
- MED29 (mediator complex subunit 29)
- MED18 (mediator complex subunit 18)
- ILF3 (interleukin enhancer binding factor 3)
- CDK8 (cyclin dependent kinase 8)
- SNRPA (small nuclear ribonucleoprotein polypeptide A)
- TAF2 (TATA-box binding protein associated factor 2)
- ERCC4 (ERCC excision repair 4, endonuclease catalytic subunit)
- HSP90AA1 (heat shock protein 90 alpha family class A member 1)
- PLRG1 (pleiotropic regulator 1)
- RALY (RALY heterogeneous nuclear ribonucleoprotein)
- USP22 (ubiquitin specific peptidase 22)
- KAT2B (lysine acetyltransferase 2B)
- SRSF5 (serine and arginine rich splicing factor 5)
- LUC7L (LUC7 like)
- MED26 (mediator complex subunit 26)
- YEATS2 (YEATS domain containing 2)
- TRA2B (transformer 2 beta homolog)
- PRPF19 (pre-mRNA processing factor 19)
- MYC (MYC proto-oncogene, bHLH transcription factor)
- HDAC1 (histone deacetylase 1)
- MED30 (mediator complex subunit 30)
- WDTC1 (WD and tetratricopeptide repeats 1)
- AKAP8 (A-kinase anchoring protein 8)
- TAF10 (TATA-box binding protein associated factor 10)
- EXOC8 (exocyst complex component 8)
- MED22 (mediator complex subunit 22)
- SRRM2 (serine/arginine repetitive matrix 2)
- CDC40 (cell division cycle 40)
- TAF4 (TATA-box binding protein associated factor 4)
- PRRC2B (proline rich coiled-coil 2B)
- SIN3A (SIN3 transcription regulator family member A)
- MED16 (mediator complex subunit 16)
- HSP90AB1 (heat shock protein 90 alpha family class B member 1)
- TAF9 (TATA-box binding protein associated factor 9)
- MED17 (mediator complex subunit 17)
- NONO (non-POU domain containing octamer binding)
- PAXIP1 (PAX interacting protein 1)
- HSPA5 (heat shock protein family A (Hsp70) member 5)
- EIF3B (eukaryotic translation initiation factor 3 subunit B)
- MED31 (mediator complex subunit 31)
- SRRM1 (serine and arginine repetitive matrix 1)
- MED8 (mediator complex subunit 8)
- XAB2 (XPA binding protein 2)
- FAM107A (family with sequence similarity 107 member A)
- DDX3X (DEAD-box helicase 3 X-linked)
